# lung carcinoma

Organism: Mus musculus
Source: Alliance of Genome Resources disease annotations
Further genes annotated only to more specific terms: 416
Evidence codes: IEA electronic annotation

A lung cancer that has material basis in abnormally proliferating cells derives from epithelial cells and is located in the lungs and has symptom cough and has symptom chest discomfort or pain and has symptom weight loss and has symptom hemoptysis.

Associated genes (25):
- Ace (angiotensin I converting enzyme): marker via orthology, IEA based on ACE (Hsa)
- Apoe (apolipoprotein E): implicated via orthology, IEA based on APOE (Hsa)
- Arhgap44 (Rho GTPase activating protein 44): marker via orthology, IEA based on ARHGAP44 (Hsa)
- Chrna3 (cholinergic receptor, nicotinic, alpha polypeptide 3): implicated via orthology, IEA based on CHRNA3 (Hsa)
- Crkl (Crk like proto-oncogene, adaptor protein): marker via orthology, IEA based on CRKL (Hsa)
- Ctnnb1 (catenin beta 1): implicated via orthology, IEA based on Ctnnb1 (Rno)
- Cyp24a1 (cytochrome P450, family 24, subfamily a, polypeptide 1): implicated via orthology, IEA based on CYP24A1 (Hsa)
- Dnmt1 (DNA methyltransferase 1): implicated via orthology, IEA based on Dnmt1 (Rno)
- Dnmt3a (DNA methyltransferase 3A): implicated via orthology, IEA based on Dnmt3a (Rno)
- Ercc1 (excision repair cross-complementing rodent repair deficiency, complementation group 1): implicated via orthology, IEA based on Ercc1 (Rno)
- Foxa1 (forkhead box A1): implicated via orthology, IEA based on FOXA1 (Hsa)
- Jak2 (Janus kinase 2): marker via orthology, IEA based on JAK2 (Hsa)
- Map2k7 (mitogen-activated protein kinase kinase 7): implicated via orthology, IEA based on MAP2K7 (Hsa)
- Mdc1 (mediator of DNA damage checkpoint 1): marker via orthology, IEA based on MDC1 (Hsa)
- Mlh1 (mutL homolog 1): implicated via orthology, IEA based on Mlh1 (Rno)
- Muc4 (mucin 4): marker via orthology, IEA based on MUC4 (Hsa)
- Sox9 (SRY (sex determining region Y)-box 9): implicated via orthology, IEA based on SOX9 (Hsa)
- Strap (serine/threonine kinase receptor associated protein): implicated via orthology, IEA based on STRAP (Hsa)
- Tuba1a (tubulin, alpha 1A): implicated via orthology, IEA based on TUB3 (Sce)
- Tuba1b (tubulin, alpha 1B): implicated via orthology, IEA based on TUB3 (Sce)
- Tuba1c (tubulin, alpha 1C): implicated via orthology, IEA based on TUB3 (Sce)
- Tuba3a (tubulin, alpha 3A): implicated via orthology, IEA based on TUB3 (Sce)
- Tuba3b (tubulin, alpha 3B): implicated via orthology, IEA based on TUB3 (Sce)
- Tuba4a (tubulin, alpha 4A): implicated via orthology, IEA based on TUB3 (Sce)
- Tubal3 (tubulin, alpha-like 3): implicated via orthology, IEA based on TUB3 (Sce)

Identifier: DOID:3905
Synonyms: carcinoma of lung
Parent terms: is a lung cancer; is a carcinoma
Child terms with annotated genes: lung pleomorphic carcinoma (2); lung non-small cell carcinoma (410); lung small cell carcinoma (46); asbestos-related lung carcinoma (3)
